Transcription factor: SAP30 (Sin3A associated protein 30) (part 3 of 4)
Species: Homo sapiens
Database: TFLink, small- and large-scale evidence

Targets, continued:
MT-ND5, MT-ND6, MT1F, MT1H, MT1X, MT2A, MTA2, MTA3, MTAP, MTARC1, MTARC2, MTBP, MTCH1, MTCH2, MTCL1, MTCL2, MTCL3, MTCP1, MTDH, MTERF1, MTERF2, MTERF3, MTERF4, MTF1, MTF2,
MTFP1, MTFR1, MTFR1L, MTFR2, MTG1, MTG2, MTHFD1, MTHFD1L, MTHFD2, MTHFD2L, MTHFR, MTHFS, MTHFSD, MTIF2, MTIF3, MTLN, MTM1, MTMR1, MTMR10, MTMR12, MTMR14, MTMR2, MTMR4, MTMR7, MTMR8,
MTMR9, MTNAP1, MTNR1B, MTO1, MTOR, MTPAP, MTPN, MTR, MTRES1, MTREX, MTRF1, MTRF1L, MTRFR, MTRR, MTSS1, MTTP, MTUS1, MTUS2, MTX1, MTX3, MUC1, MUC12, MUC3A, MUL1, MUS81,
MUTYH, MVB12A, MVD, MVK, MVP, MX1, MX2, MXD1, MXD3, MXD4, MXI1, MXRA7, MYADM, MYB, MYBBP1A, MYBL1, MYBL2, MYBPC1, MYBPC2, MYC, MYCBP, MYCBP2, MYCL, MYCN, MYD88,
MYDGF, MYG1, MYH10, MYH11, MYH14, MYH9, MYL10, MYL11, MYL12A, MYL12B, MYL3, MYL4, MYL5, MYL6, MYL6B, MYLIP, MYLK3, MYMK, MYMX, MYNN, MYO10, MYO15A, MYO15B, MYO16, MYO18A,
MYO18B, MYO19, MYO1A, MYO1B, MYO1C, MYO1D, MYO3A, MYO5A, MYO5B, MYO5C, MYO6, MYO7A, MYO9A, MYO9B, MYOCD, MYOF, MYORG, MYOZ3, MYPOP, MYRIP, MYZAP, MZF1, MZT1, MZT2A, MZT2B,
N4BP2, N4BP2L1, N4BP2L2, N4BP3, NAA10, NAA15, NAA20, NAA25, NAA30, NAA35, NAA38, NAA40, NAA50, NAA60, NAA80, NAAA, NAALAD2, NAB1, NAB2, NABP1, NABP2, NACA, NACAD, NACC1, NACC2,
NADK, NADK2, NADSYN1, NAE1, NAF1, NAGA, NAGK, NAGLU, NAGPA, NAGS, NAIF1, NALF1, NALF2, NAMPT, NANOG, NANOS1, NANP, NANS, NAP1L1, NAP1L2, NAP1L4, NAPA, NAPB, NAPEPLD, NAPG,
NAPRT, NARF, NARS1, NARS2, NASP, NAT1, NAT10, NAT14, NAT16, NAT9, NATD1, NAV1, NAV2, NAV3, NAXD, NAXE, NBAS, NBEA, NBEAL1, NBEAL2, NBL1, NBN, NBPF1, NBPF11, NBPF12,
NBPF3, NBR1, NCALD, NCAM1, NCAN, NCAPD2, NCAPD3, NCAPG, NCAPG2, NCAPH, NCAPH2, NCBP1, NCBP2, NCBP2AS2, NCDN, NCEH1, NCF2, NCK1, NCKAP1, NCKAP1L, NCKAP5L, NCKIPSD, NCLN, NCMAP, NCOA1,
NCOA2, NCOA3, NCOA4, NCOA5, NCOA6, NCOA7, NCOR1, NCOR2, NCR1, NCS1, NCSTN, NDC1, NDC80, NDE1, NDEL1, NDFIP2, NDN, NDNF, NDOR1, NDRG1, NDRG2, NDRG3, NDRG4, NDST1, NDST2,
NDUFA1, NDUFA10, NDUFA11, NDUFA12, NDUFA13, NDUFA2, NDUFA3, NDUFA5, NDUFA6, NDUFA7, NDUFA8, NDUFA9, NDUFAB1, NDUFAF1, NDUFAF2, NDUFAF3, NDUFAF4, NDUFAF5, NDUFAF6, NDUFAF7, NDUFAF8, NDUFB1, NDUFB10, NDUFB11, NDUFB2,
NDUFB3, NDUFB4, NDUFB5, NDUFB6, NDUFB7, NDUFB8, NDUFB9, NDUFC1, NDUFC2-KCTD14, NDUFS1, NDUFS2, NDUFS3, NDUFS4, NDUFS5, NDUFS6, NDUFS7, NDUFS8, NDUFV1, NDUFV2, NDUFV3, NEB, NEBL, NECAB1, NECAB3, NECAP1,
NECAP2, NECTIN1, NECTIN2, NECTIN3, NECTIN4, NEDD1, NEDD4, NEDD4L, NEDD8, NEDD8-MDP1, NEFH, NEFM, NEGR1, NEIL1, NEIL3, NEK1, NEK10, NEK11, NEK2, NEK4, NEK5, NEK6, NEK7, NEK8, NEK9,
NELFA, NELFB, NELFCD, NELFE, NELL2, NEMF, NEMP1, NEMP2, NENF, NES, NET1, NETO1, NETO2, NEU1, NEURL2, NEURL3, NEURL4, NEUROD1, NEUROD4, NEUROG2, NEUROG3, NEXMIF, NEXN, NF1, NFAT5,
NFATC2, NFATC3, NFATC4, NFE2, NFE2L1, NFE2L2, NFIA, NFIB, NFIC, NFIL3, NFIX, NFKB1, NFKB2, NFKBIA, NFKBIB, NFKBID, NFKBIL1, NFKBIZ, NFRKB, NFS1, NFX1, NFXL1, NFYA, NFYB, NFYC,
NGDN, NGEF, NGFR, NGLY1, NGRN, NHEJ1, NHERF2, NHLRC1, NHLRC2, NHLRC3, NHP2, NHSL1, NHSL3, NIBAN1, NIBAN2, NICN1, NID1, NID2, NIF3L1, NIFK, NIM1K, NIN, NIP7, NIPA1, NIPA2,
NIPAL1, NIPAL3, NIPBL, NIPSNAP1, NIPSNAP3A, NIPSNAP3B, NISCH, NIT1, NIT2, NKAIN1, NKAIN2, NKAIN3, NKAIN4, NKAP, NKAPD1, NKIRAS1, NKIRAS2, NKPD1, NKRF, NKTR, NKX2-2, NKX2-6, NKX2-8, NKX3-2, NKX6-1,
NLE1, NLGN1, NLGN2, NLGN4X, NLGN4Y, NLK, NLN, NLRC5, NLRP1, NLRP14, NLRX1, NMBR, NMD3, NME1, NME2, NME3, NME4, NME5, NME6, NME7, NME9, NMNAT1, NMRAL1, NMRK1, NMRK2,
NMT1, NMT2, NMU, NMUR2, NNAT, NNMT, NNT, NOA1, NOAZFP, NOB1, NOC2L, NOC3L, NOC4L, NOCT, NOD1, NOD2, NODAL, NOG, NOL10, NOL11, NOL12, NOL3, NOL4, NOL4L, NOL6,
NOL7, NOL8, NOL9, NOLC1, NOM1, NONO, NOP10, NOP14, NOP16, NOP2, NOP53, NOP56, NOP58, NOP9, NOPCHAP1, NOS1AP, NOS3, NOSIP, NOSTRIN, NOTCH1, NOTCH2, NOTCH3, NOTUM, NOVA1, NOX5,
NOXA1, NOXO1, NPAS1, NPAS2, NPAS3, NPAS4, NPAT, NPC1, NPC2, NPDC1, NPEPL1, NPFF, NPHP1, NPHP3, NPHP4, NPHS1, NPIPB2, NPL, NPLOC4, NPM2, NPM3, NPPB, NPPC, NPR1, NPR3,
NPRL2, NPRL3, NPTN, NPTX2, NPW, NPY1R, NPY2R, NQO1, NQO2, NR1D1, NR1D2, NR1H2, NR1H3, NR2C1, NR2C2, NR2C2AP, NR2E1, NR2F1, NR2F2, NR2F6, NR3C1, NR3C2, NR4A1, NR4A2, NR4A3,
NR5A2, NR6A1, NRARP, NRAS, NRBP2, NRDC, NRDE2, NREP, NRF1, NRG1, NRG2, NRG3, NRIP1, NRIP2, NRIP3, NRK, NRL, NRM, NRN1, NRN1L, NRP1, NRSN2, NRXN1, NRXN2, NSA2,
NSD1, NSD2, NSD3, NSDHL, NSFL1C, NSG2, NSL1, NSMCE1, NSMCE2, NSMF, NSRP1, NSUN2, NSUN3, NSUN4, NSUN5, NSUN6, NT5C, NT5C2, NT5C3A, NT5C3B, NT5DC1, NT5DC2, NT5DC3, NT5E, NT5M,
NTAN1, NTAQ1, NTF3, NTF4, NTHL1, NTM, NTMT1, NTNG1, NTNG2, NTPCR, NTRK1, NTRK3, NTS, NUAK1, NUB1, NUBP1, NUBP2, NUBPL, NUCB1, NUCB2, NUCLEOLIN, NUDC, NUDCD1, NUDCD2, NUDCD3,
NUDT1, NUDT11, NUDT12, NUDT13, NUDT15, NUDT16, NUDT16L1, NUDT17, NUDT18, NUDT19, NUDT2, NUDT21, NUDT22, NUDT3, NUDT4, NUDT4B, NUDT5, NUDT6, NUDT7, NUDT8, NUDT9, NUF2, NUFIP1, NUFIP2, NUMA1,
NUMB, NUMBL, NUP107, NUP133, NUP153, NUP155, NUP160, NUP188, NUP205, NUP210, NUP214, NUP35, NUP37, NUP42, NUP43, NUP50, NUP54, NUP58, NUP62, NUP62CL, NUP85, NUP88, NUP93, NUP98, NUPR1,
NUS1, NUSAP1, NUTF2, NUTM1, NVL, NWD2, NXF1, NXN, NXNL2, NXPH1, NXPH2, NXPH3, NXT1, NXT2, NYAP1, NYAP2, OAF, OARD1, OAS3, OASL, OAT, OAZ1, OAZ2, OAZ3, OBI1,
OBSCN-AS1, OBSL1, OCA2, OCC1, OCEL1, OCIAD1, OCLN, OCRL, ODAD1, ODAD2, ODAD3, ODAD4, ODC1, ODF2, ODF2L, ODR4, OFD1, OGA, OGDH, OGDHL, OGFOD1, OGFOD2, OGFOD3, OGFR, OGFRL1,
OGG1, OGT, OIP5, OLA1, OLFM2, OLFM3, OLFML2B, OLIG1, OLIG3, ONECUT1, ONECUT2, OPA1, OPA3, OPCML, OPN3, OPRL1, OPRM1, OPTC, OPTN, OR10G9, OR11A1, OR12D2, OR2M5, OR51A7, OR51G2,
OR51L1, OR52M1, OR6F1, OR9A4, ORAI1, ORAI3, ORC1, ORC2, ORC3, ORC4, ORC5, ORC6, ORMDL1, ORMDL2, ORMDL3, OS9, OSBP, OSBP2, OSBPL10, OSBPL11, OSBPL1A, OSBPL2, OSBPL3, OSBPL5, OSBPL6,
OSBPL7, OSBPL8, OSBPL9, OSCAR, OSCP1, OSER1, OSGEP, OSGEPL1, OSGIN2, OSR1, OSR2, OST4, OSTC, OSTF1, OSTM1, OSTN, OTOF, OTOG, OTOP2, OTOP3, OTUB1, OTUD1, OTUD3, OTUD4, OTUD5,
OTUD6B, OTUD7B, OTULIN, OTULINL, OTX1, OTX2, OVCA2, OVGP1, OXLD1, OXNAD1, OXR1, OXSM, OXSR1, P2RX1, P2RX5, P2RX6, P2RX7, P2RY1, P2RY6, P3H1, P3H3, P3H4, P4HA2, P4HB, P4HTM,
PA2G4, PAAF1, PAAT, PABIR1, PABIR2, PABIR3, PABPC1, PABPC1L, PABPC4, PABPN1, PACC1, PACRG, PACRGL, PACS1, PACS2, PACSIN1, PACSIN2, PACSIN3, PAF1, PAFAH1B1, PAFAH1B2, PAFAH1B3, PAFAH2, PAGR1, PAH,
PAICS, PAIP1, PAIP2, PAIP2B, PAK1IP1, PAK3, PAK4, PAK5, PAK6, PALB2, PALM, PALM2AKAP2, PALMD, PALS1, PALS2, PAM, PAMR1, PAN2, PAN3, PANK1, PANK2, PANK4, PANO1, PANX1, PANX2,
PAOX, PAPLN, PAPOLA, PAPPA, PAPSS1, PAPSS2, PAQR3, PAQR4, PAQR5, PAQR7, PAQR8, PAQR9, PARD3, PARD6A, PARD6B, PARD6G, PARG, PARK7, PARL, PARN, PARP1, PARP10, PARP11, PARP12, PARP14,
PARP15, PARP2, PARP3, PARP4, PARP6, PARP9, PARPBP, PARS2, PARVB, PASK, PATE3, PATJ, PATL1, PATL2, PATZ1, PAWR, PAX3, PAX5, PAX6, PAX8, PAX9, PAXBP1, PAXIP1, PAXX, PBDC1,
PBK, PBLD, PBRM1, PBX1, PBX2, PBX3, PBX4, PBXIP1, PC, PCBD2, PCBP1, PCBP2, PCBP3, PCBP4, PCCA, PCDH1, PCDH10, PCDH12, PCDH15, PCDH17, PCDH18, PCDH20, PCDH7, PCDH8, PCDH9,
PCDHA13, PCDHAC2, PCDHB1, PCDHB2, PCDHB7, PCDHGA11, PCDHGB7, PCDHGC3, PCDHGC4, PCED1A, PCED1B, PCF11, PCGF1, PCGF2, PCGF3, PCGF5, PCID2, PCIF1, PCLAF, PCLO, PCM1, PCMT1, PCMTD1, PCMTD2, PCNA,
PCNP, PCNT, PCNX1, PCNX3, PCNX4, PCOLCE, PCP4L1, PCSK1, PCSK1N, PCSK2, PCSK4, PCSK5, PCSK6, PCSK7, PCTP, PCYOX1L, PCYT1A, PCYT2, PDAP1, PDCD10, PDCD11, PDCD2, PDCD2L, PDCD4, PDCD5,
PDCD6, PDCD6IP, PDCD7, PDCL, PDCL3, PDE10A, PDE11A, PDE12, PDE1C, PDE2A, PDE3A, PDE3B, PDE4A, PDE4B, PDE4C, PDE4D, PDE5A, PDE6B, PDE6D, PDE7A, PDE7B, PDE8A, PDE9A, PDF, PDGFA,
PDGFB, PDGFC, PDGFRA, PDGFRB, PDHA1, PDHB, PDHX, PDIA4, PDIA5, PDIA6, PDIK1L, PDK1, PDK2, PDK4, PDLIM1, PDLIM2, PDLIM5, PDLIM7, PDP1, PDP2, PDPK1, PDPN, PDPR, PDS5A, PDS5B,
PDSS1, PDSS2, PDXDC1, PDXK, PDXP, PDZD11, PDZD2, PDZD4, PDZD7, PDZD8, PDZK1IP1, PEA15, PEAK1, PEAK3, PEBP1, PEBP4, PECR, PEDS1, PEDS1-UBE2V1, PEF1, PEG10, PELI1, PELI2, PELI3, PELO,
PELP1, PEMT, PENK, PEPD, PER1, PER2, PERM1, PERP, PES1, PET100, PET117, PEX1, PEX10, PEX11A, PEX11B, PEX11G, PEX12, PEX13, PEX14, PEX16, PEX19, PEX2, PEX26, PEX3, PEX39,
PEX5, PEX5L, PEX6, PEX7, PFAS, PFDN1, PFDN2, PFDN4, PFDN5, PFDN6, PFKFB1, PFKFB2, PFKFB3, PFKFB4, PFKL, PFKM, PFN1, PFN2, PFN3, PFN4, PGAM1, PGAM5, PGAP1, PGAP2, PGAP3,
PGAP4, PGAP6, PGBD2, PGBD3, PGBD4, PGBD5, PGCKA1, PGD, PGGHG, PGGT1B, PGLS, PGM1, PGM2, PGM2L1, PGM3, PGP, PGPEP1, PGR, PGRMC2, PGS1, PHACTR1, PHACTR2, PHACTR4, PHAF1, PHB1,
PHB2, PHC1, PHC2, PHETA1, PHF1, PHF10, PHF11, PHF12, PHF13, PHF19, PHF2, PHF20, PHF21A, PHF21B, PHF23, PHF24, PHF3, PHF5A, PHF6, PHF7, PHF8, PHGDH, PHIP, PHKA1, PHKA2,
PHKB, PHKG2, PHLDA1, PHLDA2, PHLDA3, PHLDB1, PHLDB2, PHLDB3, PHLPP2, PHOSPHO1, PHOSPHO2, PHOX2A, PHPT1, PHRF1, PHTF1, PHTF2, PHYH, PHYHD1, PHYHIP, PHYHIPL, PHYKPL, PI16, PI4K2A, PI4KA, PI4KB,
PIAS1, PIAS3, PIAS4, PIBF1, PICALM, PICK1, PIDD1, PIERCE1, PIERCE2, PIEZO1, PIF1, PIGA, PIGB, PIGBOS1, PIGC, PIGF, PIGG, PIGH, PIGK, PIGL, PIGM, PIGN, PIGO, PIGP, PIGS,
PIGT, PIGU, PIGV, PIGW, PIGX, PIGY, PIGZ, PIH1D1, PIH1D2, PIK3AP1, PIK3C2A, PIK3C2B, PIK3C3, PIK3CA, PIK3CB, PIK3CD, PIK3CG, PIK3IP1, PIK3R1, PIK3R2, PIK3R3, PIK3R4, PIK3R5, PIKFYVE, PIM1,
PIM2, PIM3, PIMREG, PIN1, PIN4, PINK1, PINLYP, PINX1, PIP4K2A, PIP4K2B, PIP4K2C, PIP4P1, PIP4P2, PIP5K1B, PIP5KL1, PIPOX, PIR, PISD, PITHD1, PITPNA, PITPNB, PITPNC1, PITPNM1, PITRM1, PITX1,
PITX3, PIWIL2, PIWIL4, PJA2, PJVK, PKD1L2, PKD2L2, PKDCC, PKIA, PKIB, PKIG, PKLR, PKM, PKMYT1, PKN1, PKN2, PKN3, PKNOX2, PKP2, PKP3, PKP4, PLA2G12A, PLA2G15, PLA2G3, PLA2G4B,
PLA2G4C, PLA2G4F, PLA2G6, PLA2G7, PLA2R1, PLAA, PLAAT1, PLAAT3, PLAAT4, PLAAT5, PLAG1, PLAGL2, PLAU, PLAUR, PLBD1, PLBD2, PLCB2, PLCB3, PLCB4, PLCD1, PLCD3, PLCG1, PLCG2, PLCH1, PLCL1,
PLCXD1, PLCXD2, PLD1, PLD3, PLD5, PLD6, PLEC, PLEKHA1, PLEKHA2, PLEKHA3, PLEKHA4, PLEKHA5, PLEKHA6, PLEKHA7, PLEKHA8, PLEKHB1, PLEKHB2, PLEKHD1, PLEKHF1, PLEKHG2, PLEKHG3, PLEKHG4, PLEKHG4B, PLEKHG5, PLEKHG6,
PLEKHH2, PLEKHH3, PLEKHJ1, PLEKHM1, PLEKHM2, PLEKHM3, PLEKHO1, PLGRKT, PLIN2, PLIN3, PLIN5, PLK1, PLK2, PLK3, PLK4, PLOD1, PLOD2, PLOD3, PLPBP, PLPP1, PLPP3, PLPP4, PLPP5, PLPP6, PLPPR2,
PLPPR4, PLPPR5, PLRG1, PLS1, PLSCR3, PLTP, PLXDC1, PLXDC2, PLXNA2, PLXNA4, PLXNB1, PLXNC1, PLXND1, PM20D2, PMAIP1, PMEL, PMF1, PMFBP1, PML, PMM1, PMM2, PMP22, PMPCA, PMPCB, PMS1,
PMS2, PMVK, PNCK, PNISR, PNKD, PNKP, PNMA1, PNMA2, PNMA6F, PNMA8A, PNMA8C, PNMT, PNN, PNO1, PNP, PNPLA3, PNPLA4, PNPLA5, PNPLA6, PNPLA7, PNPLA8, PNPO, PNPT1, PNRC1, PNRC2,
POC1A, POC1B, POC1B-GALNT4, POC5, PODNL1, PODXL, PODXL2, POFUT1, POFUT2, POFUT3, POFUT4, POGK, POGLUT1, POGLUT2, POGZ, POLA1, POLA2, POLB, POLD1, POLD2, POLD3, POLD4, POLDIP2, POLDIP3, POLE,
POLE2, POLE3, POLE4, POLG, POLG2, POLH, POLI, POLK, POLL, POLM, POLN, POLQ, POLR1A, POLR1B, POLR1C, POLR1D, POLR1E, POLR1F, POLR1G, POLR2A, POLR2B, POLR2D, POLR2F, POLR2G, POLR2H,
POLR2I, POLR2J, POLR2J3, POLR2K, POLR2L, POLR2M, POLR3A, POLR3B, POLR3C, POLR3D, POLR3E, POLR3F, POLR3G, POLR3GL, POLR3H, POLR3K, POLRMT, POM121, POM121C, POM121L2, POMC, POMGNT1, POMGNT2, POMP, POMT1,
POMT2, POMZP3, POP1, POP5, POP7, POR, PORCN, POT1, POU2AF3, POU2F1, POU2F2, POU3F1, POU3F2, POU3F3, POU4F1, POU4F2, POU4F3, POU6F1, POU6F2, PPA1, PPA2, PPAN, PPARA, PPARD, PPARGC1A,
PPARGC1B, PPAT, PPCDC, PPCS, PPDPF, PPEF1, PPFIA1, PPFIA2, PPFIA3, PPFIBP1, PPHLN1, PPIA, PPIB, PPIC, PPID, PPIE, PPIG, PPIH, PPIL1, PPIL2, PPIL3, PPIL4, PPIL6, PPIP5K2, PPM1A,
PPM1B, PPM1D, PPM1E, PPM1F, PPM1H, PPM1J, PPM1K, PPM1L, PPM1M, PPM1N, PPME1, PPOX, PPP1CC, PPP1R10, PPP1R11, PPP1R12A, PPP1R12B, PPP1R12C, PPP1R13B, PPP1R13L, PPP1R14A, PPP1R14B, PPP1R14C, PPP1R15A, PPP1R15B,
PPP1R16A, PPP1R18, PPP1R1B, PPP1R1C, PPP1R2, PPP1R21, PPP1R26, PPP1R27, PPP1R35, PPP1R37, PPP1R3D, PPP1R3E, PPP1R42, PPP1R7, PPP1R8, PPP1R9B, PPP2CA, PPP2CB, PPP2R1B, PPP2R2B, PPP2R2D, PPP2R3B, PPP2R3C, PPP2R5A, PPP2R5B,
PPP2R5C, PPP2R5D, PPP2R5E, PPP3CA, PPP3CC, PPP3R1, PPP4C, PPP4R1, PPP4R3A, PPP4R3B, PPP4R4, PPP5C, PPP5D1P, PPP6C, PPP6R1, PPP6R2, PPP6R3, PPRC1, PPT1, PPT2, PPTC7, PPWD1, PQBP1, PRADC1, PRAG1,
PRAM1, PRAME, PRC1, PRCC, PRCP, PRDM1, PRDM10, PRDM14, PRDM15, PRDM2, PRDM4, PRDM5, PRDM6, PRDM8, PRDX1, PRDX2, PRDX3, PRDX5, PRDX6, PREB, PRELID1, PRELID2, PRELID3A, PREP, PREPL,
PREX1, PREX2, PRG3, PRH1, PRICKLE1, PRICKLE2, PRICKLE3, PRICKLE4, PRIM1, PRIM2, PRIMA1, PRIMPOL, PRKAA1, PRKAA2, PRKAB1, PRKAB2, PRKACA, PRKACB, PRKAG1, PRKAG2, PRKAR1A, PRKAR1B, PRKAR2A, PRKAR2B, PRKCA,
PRKCB, PRKCD, PRKCE, PRKCG, PRKCQ, PRKCSH, PRKCZ, PRKD2, PRKD3, PRKDC, PRKG1, PRKG2, PRKN, PRKRIP1, PRKX, PRLHR, PRLR, PRMT1, PRMT2, PRMT2IP, PRMT3, PRMT5, PRMT7, PRMT8, PROCA1,
PROCR, PROK2, PROKR1, PROKR2, PROM1, PRORP, PROS1, PROSER1, PROSER2, PROSER3, PROX1, PRP4K, PRPF18, PRPF19, PRPF3, PRPF31, PRPF38A, PRPF38B, PRPF4, PRPF40A, PRPF40B, PRPF6, PRPF8, PRPH, PRPS1,
PRPSAP1, PRPSAP2, PRR11, PRR12, PRR13, PRR14, PRR14L, PRR15, PRR15L, PRR16, PRR19, PRR29, PRR3, PRR36, PRR4, PRR5L, PRR7, PRRC1, PRRC2A, PRRC2B, PRRC2C, PRRG2, PRRT1, PRRT2, PRRT4,
PRRX1, PRSS16, PRSS21, PRSS22, PRSS23, PRSS27, PRSS35, PRSS48, PRSS8, PRTFDC1, PRUNE1, PRUNE2, PRXL2B, PRXL2C, PSAP, PSAT1, PSD, PSD3, PSD4, PSEN1, PSEN2, PSENEN, PSIP1, PSKH1, PSMA1,
PSMA2, PSMA3, PSMA4, PSMA5, PSMA6, PSMA7, PSMB1, PSMB10, PSMB2, PSMB3, PSMB4, PSMB5, PSMB6, PSMB7, PSMB8, PSMB9, PSMC1, PSMC2, PSMC3, PSMC3IP, PSMC4, PSMC5, PSMC6, PSMD10, PSMD11,
PSMD12, PSMD13, PSMD14, PSMD2, PSMD3, PSMD4, PSMD5, PSMD6, PSMD7, PSMD8, PSMD9, PSME1, PSME2, PSME3, PSME3IP1, PSME4, PSMG1, PSMG2, PSMG3, PSMG4, PSORS1C1, PSORS1C2, PSPC1, PSPH, PSRC1,
PSTK, PSTPIP2, PTAFR, PTAR1, PTBP1, PTBP2, PTBP3, PTCD1, PTCD2, PTCD3, PTCH1, PTDSS1, PTDSS2, PTEN, PTGDR, PTGDR2, PTGDS, PTGER3, PTGER4, PTGES, PTGES2, PTGES3, PTGES3L, PTGFRN, PTGIR,
PTGR1, PTGR2, PTGR3, PTGS2, PTH1R, PTHLH, PTK2, PTK2B, PTK7, PTMA, PTMS, PTOV1, PTP4A1, PTP4A2, PTPA, PTPDC1, PTPMT1, PTPN1, PTPN11, PTPN12, PTPN13, PTPN14, PTPN18, PTPN2, PTPN21,
PTPN23, PTPN4, PTPN5, PTPN6, PTPN9, PTPRA, PTPRB, PTPRD, PTPRF, PTPRG, PTPRH, PTPRJ, PTPRK, PTPRM, PTPRN, PTPRN2, PTPRO, PTPRR, PTPRS, PTPRU, PTPRZ1, PTRH1, PTRH2, PTRHD1, PTS,
PTTG1, PTTG1IP, PUF60, PUM1, PUM2, PUM3, PURA, PURB, PURG, PUS1, PUS10, PUS3, PUS7, PUS7L, PUSL1, PVALB, PWP1, PWWP2A, PWWP3A, PXK, PXMP2, PXMP4, PXN, PXT1, PYCR1,
PYCR2, PYCR3, PYGB, PYGL, PYGM, PYGO2, PYM1, PYROXD2, PYURF, PYY, QARS1, QKI, QNG1, QPCTL, QPRT, QRICH1, QRSL1, QSER1, QSOX1, QSOX2, QTGAL, QTMAN, QTRT1, QTRT2, R3HCC1,
R3HCC1L, R3HDM1, RAB10, RAB11A, RAB11B, RAB11FIP1, RAB11FIP2, RAB11FIP3, RAB11FIP4, RAB11FIP5, RAB12, RAB13, RAB14, RAB18, RAB19, RAB1A, RAB1B, RAB20, RAB21, RAB22A, RAB23, RAB24, RAB25, RAB26, RAB27A,
RAB28, RAB29, RAB2A, RAB2B, RAB30, RAB31, RAB32, RAB33B, RAB34, RAB35, RAB37, RAB38, RAB39A, RAB3A, RAB3C, RAB3D, RAB3GAP2, RAB3IP, RAB40B, RAB40C, RAB43, RAB4A, RAB4B, RAB5B, RAB5C,
RAB5IF, RAB6A, RAB6B, RAB7A, RAB8B, RABAC1, RABEP1, RABEP2, RABEPK, RABGAP1, RABGAP1L, RABGEF1, RABGGTA, RABGGTB, RABIF, RABL2A, RABL2B, RABL3, RABL6, RAC1, RAC2, RAC3, RACGAP1, RACK1, RAD1,
RAD17, RAD21, RAD21L1, RAD23A, RAD23B, RAD50, RAD51, RAD51AP1, RAD51AP2, RAD51B, RAD51C, RAD51D, RAD52, RAD54B, RAD54L, RAD54L2, RAD9A, RAD9B, RADIL, RADX, RAE1, RAET1G, RAF1, RAG1, RAG2,
RAI1, RAI14, RALA, RALB, RALBP1, RALGAPB, RALGDS, RALGPS1, RALY, RALYL, RAMAC, RAMP1, RAMP3, RAN, RANBP1, RANBP10, RANBP2, RANBP3, RANBP9, RANGAP1, RANGRF, RAP1B, RAP1GAP, RAP1GAP2, RAP1GDS1,
RAP2A, RAP2B, RAP2C, RAPGEF1, RAPGEF2, RAPGEF3, RAPGEF5, RAPGEF6, RAPGEFL1, RAPH1, RARA, RARG, RARRES1, RARS1, RARS2, RASA1, RASAL1, RASAL2, RASD2, RASGEF1A, RASGEF1B, RASGRF1, RASGRF2, RASGRP1, RASGRP2,
RASGRP3, RASGRP4, RASIP1, RASL10B, RASL11A, RASL11B, RASSF10, RASSF2, RASSF3, RASSF4, RASSF5, RASSF6, RASSF7, RAVER1, RB1, RB1CC1, RBBP4, RBBP5, RBBP6, RBBP7, RBBP8, RBCK1, RBFA, RBFOX1, RBFOX2,
RBFOX3, RBIS, RBKS, RBL1, RBM10, RBM11, RBM12, RBM12B, RBM14, RBM15, RBM15B, RBM17, RBM18, RBM19, RBM20, RBM22, RBM23, RBM24, RBM25, RBM26, RBM27, RBM28, RBM3, RBM33, RBM34,
RBM38, RBM39, RBM4, RBM41, RBM42, RBM43, RBM45, RBM47, RBM48, RBM4B, RBM5, RBM6, RBM7, RBM8A, RBMS1, RBMS3, RBMX, RBMX2, RBMXL1, RBP5, RBPJ, RBPJL, RBPMS, RBSN, RBX1,
RC3H1, RC3H2, RCAN1, RCAN2, RCBTB1, RCC1, RCC1L, RCC2, RCCD1, RCE1, RCHY1, RCL1, RCN1, RCN2, RCN3, RCOR1, RCOR2, RCOR3, RCSD1, RDH10, RDH11, RDH13, RDX, REC8, RECK,
RECQL, RECQL4, RECQL5, REEP2, REEP3, REEP4, REEP5, REEP6, REL, RELA, RELB, RELCH, RELL1, RELL2, RELN, RELT, REM2, RENBP, REPIN1, REPS1, RER1, RERE, RERG, RESF1, RESP18,
REST, RETREG1, RETREG2, RETREG3, RETSAT, REV1, REV3L, REX1BD, REXO1, REXO2, REXO4, REXO5, RFC2, RFC3, RFC4, RFC5, RFESD, RFFL, RFK, RFLNA, RFNG, RFPL2, RFT1, RFTN1, RFWD3,
RFX1, RFX2, RFX3, RFX4, RFX5, RFX7, RFXANK, RFXAP, RGL1, RGL2, RGL3, RGP1, RGR, RGS10, RGS11, RGS12, RGS14, RGS17, RGS19, RGS2, RGS20, RGS22, RGS5, RGS6, RGS7,
RGS7BP, RGS9, RGS9BP, RHAG, RHBDD1, RHBDD2, RHBDD3, RHBDF1, RHBDF2, RHBDL1, RHCE, RHEB, RHEBL1, RHEX, RHNO1, RHOA, RHOBTB1, RHOBTB2, RHOBTB3, RHOC, RHOD, RHOF, RHOQ, RHOT1, RHOT2,
RHPN1, RIBC1, RIBC2, RIC1, RIC3, RIC8A, RIC8B, RICTOR, RIDA, RIF1, RIGI, RIIAD1, RILP, RILPL1, RILPL2, RIMBP2, RIMKLA, RIMKLB, RIMOC1, RIMS1, RIMS2, RIMS3, RIN1, RING1, RINT1,
RIOK1, RIOK2, RIOK3, RIOX1, RIOX2, RIPK1, RIPK2, RIPK3, RIPOR1, RIPOR2, RIPOR3, RIPPLY2, RIPPLY3, RIT1, RITA1, RLF, RLIG1, RMC1, RMDN1, RMDN2, RMDN3, RMI1, RMI2, RMND1, RMND5B,
RMP64, RNASE11, RNASE4, RNASEH1, RNASEH2A, RNASEH2C, RNASEK, RNASEK-C17orf49, RNASEL, RNASET2, RND1, RND2, RND3, RNF10, RNF103, RNF11, RNF111, RNF113A, RNF115, RNF121, RNF123, RNF125, RNF126, RNF128, RNF13,
RNF130, RNF135, RNF138, RNF139, RNF14, RNF141, RNF144B, RNF145, RNF146, RNF149, RNF151, RNF157, RNF166, RNF167, RNF168, RNF170, RNF175, RNF181, RNF182, RNF185, RNF187, RNF19A, RNF19B, RNF20, RNF207,
RNF212B, RNF213, RNF214, RNF215, RNF217, RNF220, RNF225, RNF24, RNF25, RNF26, RNF31, RNF32, RNF34, RNF38, RNF4, RNF40, RNF41, RNF43, RNF44, RNF5, RNF6, RNF7, RNFT1, RNFT2, RNGTT,
RNH1, RNLS, RNMT, RNPEP, RNPEPL1, RNPS1, RO60, ROBO1, ROBO2, ROBO3, ROCK1, ROCK2, ROGDI, ROM1, ROMO1, ROPN1L, ROR1, ROR2, RORA, RORB, RPA1, RPA2, RPA3, RPAIN, RPAP1,
RPAP2, RPAP3, RPE, RPF1, RPF2, RPGR, RPGRIP1L, RPH3A, RPIA, RPL10, RPL11, RPL12, RPL13, RPL13A, RPL14, RPL15, RPL17, RPL17-C18orf32, RPL18, RPL18A, RPL19, RPL21, RPL22, RPL22L1, RPL23,
RPL23A, RPL24, RPL26, RPL26L1, RPL27, RPL27A, RPL28, RPL29, RPL3, RPL30, RPL31, RPL32, RPL34, RPL35, RPL35A, RPL36, RPL36A, RPL36A-HNRNPH2, RPL36AL, RPL37, RPL39, RPL39L, RPL3L, RPL4, RPL41,
RPL5, RPL6, RPL7, RPL7A, RPL7L1, RPL8, RPL9, RPLP0, RPLP1, RPLP2, RPN1, RPN2, RPP21, RPP25, RPP25L, RPP30, RPP38, RPP40, RPRD1A, RPRD1B, RPRD2, RPS10, RPS11, RPS12, RPS13,
RPS14, RPS15, RPS15A, RPS16, RPS17, RPS18, RPS19, RPS19BP1, RPS2, RPS20, RPS21, RPS23, RPS24, RPS25, RPS26, RPS27, RPS27A, RPS27L, RPS28, RPS29, RPS3, RPS3A, RPS4X, RPS4Y1, RPS5,
RPS6, RPS6KA1, RPS6KA2, RPS6KA4, RPS6KA5, RPS6KB1, RPS6KB2, RPS6KC1, RPS6KL1, RPS7, RPS8, RPS9, RPSA, RPTOR, RPUSD1, RPUSD2, RPUSD3, RPUSD4, RRAGA, RRAGB, RRAGC, RRAGD, RRAS, RRAS2, RRBP1,
RREB1, RRM1, RRM2, RRM2B, RRN3, RRP1, RRP12, RRP15, RRP1B, RRP36, RRP8, RRP9, RRS1, RSAD1, RSBN1L, RSF1, RSL1D1, RSL24D1, RSPH1, RSPH14, RSPH3, RSPH4A, RSPH6A, RSPH9, RSPO2,
RSPO3, RSPO4, RSPRY1, RSRC1, RSRC2, RSRP1, RSU1, RTBDN, RTCA, RTEL1, RTEL1-TNFRSF6B, RTF1, RTF2, RTKN, RTKN2, RTL10, RTL8A, RTL8C, RTN1, RTN2, RTN3, RTN4, RTN4IP1, RTN4R, RTN4RL2,
RTP1, RTRAF, RTTN, RUBCN, RUBCNL, RUFY1, RUFY2, RUFY3, RUFY4, RUMY1, RUMY2, RUNDC1, RUNDC3A, RUNDC3B, RUNX1, RUNX1T1, RUNX3, RUSC1, RUSC2, RUSF1, RUVBL1, RUVBL2, RWDD1, RWDD2A, RWDD2B,
RWDD3, RWDD4, RXFP3, RXRA, RXRB, RXRG, RYBP, RYR1, RYR3, S100A1, S100A10, S100A11, S100A13, S100A14, S100A16, S100A2, S100A8, S100B, S100PBP, S1PR1, S1PR2, S1PR3, S1PR5, SAAL1, SAC3D1,
SACK1A, SACK1B, SACK1C, SACK1D, SACK1E, SACK1G, SACK1H, SACM1L, SACS, SAE1, SAFB, SAFB2, SALL1, SALL2, SALL3, SALL4, SAMD10, SAMD11, SAMD12, SAMD13, SAMD14, SAMD15, SAMD3, SAMD4A, SAMD4B,
SAMD5, SAMD8, SAMM50, SAMTOR, SANBR, SAP130, SAP18, SAP30, SAP30BP, SAP30L, SAPCD1, SAPCD2, SAR1A, SAR1B, SARAF, SARM1, SARNP, SARS1, SARS2, SART1, SART3, SASH1, SASS6, SAT1, SAT2,
SATB1, SATB2, SATL1, SAV1, SAXO1, SAXO2, SAXO4, SAXO5, SAXO6, SAYSD1, SBDS, SBF1, SBF2, SBK1, SBNO1, SBNO2, SC5D, SCAF1, SCAF11, SCAF4, SCAF8, SCAMP1, SCAMP2, SCAMP3, SCAMP4,
SCAMP5, SCAND1, SCAND3, SCAP, SCAPER, SCARA5, SCARB1, SCD, SCFD1, SCFD2, SCG3, SCGB1A1, SCGB2B2, SCGN, SCHIP1, SCLT1, SCLY, SCMH1, SCML1, SCN1A, SCN1B, SCN3B, SCN4B, SCN5A, SCN7A,
SCN9A, SCNM1, SCNN1A, SCO1, SCO2, SCOC, SCP2, SCPEP1, SCRIB, SCRN2, SCRN3, SCRT1, SCRT2, SCUBE1, SCUBE3, SCYL2, SCYL3, SDAD1, SDC1, SDC2, SDC3, SDCBP, SDCBP2, SDCCAG8, SDE2,
SDF2, SDF2L1, SDF4, SDHA, SDHAF1, SDHAF2, SDHAF3, SDHB, SDHC, SDHD, SDK2, SDR39U1, SDSL, SEC11A, SEC11C, SEC13, SEC14L1, SEC14L2, SEC14L4, SEC14L5, SEC16A, SEC22A, SEC22B, SEC22C, SEC23A,
SEC23B, SEC23IP, SEC24A, SEC24B, SEC24C, SEC24D, SEC31A, SEC61A1, SEC61A2, SEC61B, SEC61G, SEC63, SECISBP2, SECISBP2L, SECTM1, SEH1L, SEL1L, SEL1L3, SELENBP1, SELENOF, SELENOH, SELENOI, SELENOK, SELENOM, SELENOO,
SELENOP, SELENOS, SELENOT, SELENOV, SELENOW, SELL, SEM1, SEMA3A, SEMA3B, SEMA3D, SEMA3E, SEMA4A, SEMA4B, SEMA4C, SEMA4G, SEMA5A, SEMA5B, SEMA6A, SEMA6C, SEMA6D, SEMA7A, SENP1, SENP2, SENP3, SENP3-EIF4A1,
SENP5, SENP6, SENP7, SEPHS1, SEPHS2, SEPSECS, SEPTIN1, SEPTIN10, SEPTIN11, SEPTIN2, SEPTIN4, SEPTIN5, SEPTIN6, SEPTIN7, SEPTIN8, SEPTIN9, SERAC1, SERBP1, SERF2, SERGEF, SERHL2, SERINC1, SERINC2, SERINC3, SERINC4,
SERINC5, SERP1, SERPINB1, SERPINB6, SERPINB8, SERPINB9, SERPINE1, SERPINE2, SERPINF1, SERPINH1, SERPINI1, SERTAD1, SERTAD2, SERTAD3, SERTM1, SESN1, SESN2, SESN3, SESTD1, SET, SETD1A, SETD1B, SETD2, SETD3, SETD4,
SETD5, SETD6, SETD7, SETD9, SETDB1, SETDB2, SETMAR, SETX, SEZ6, SEZ6L, SEZ6L2, SF1, SF3A1, SF3A2, SF3A3, SF3B1, SF3B2, SF3B3, SF3B4, SF3B5, SF3B6, SFI1, SFMBT2, SFPQ, SFR1,
SFRP1, SFRP2, SFSWAP, SFT2D1, SFT2D2, SFT2D3, SFXN2, SFXN3, SFXN4, SFXN5, SGCZ, SGF29, SGIP1, SGK1, SGK3, SGMS1, SGMS2, SGO1, SGO2, SGPL1, SGPP1, SGPP2, SGSM2, SGSM3, SGTA,
SGTB, SH2B1, SH2B3, SH2D2A, SH2D3A, SH2D3C, SH2D4A, SH2D5, SH2D6, SH2D7, SH3BGR, SH3BGRL2, SH3BGRL3, SH3BP1, SH3BP2, SH3BP4, SH3BP5, SH3BP5L, SH3D19, SH3GL1, SH3GL3, SH3GLB1, SH3PXD2B, SH3RF1, SH3RF2,
SH3RF3, SH3TC1, SH3YL1, SHANK1, SHANK2, SHANK3, SHARPIN, SHB, SHBG, SHC1, SHC4, SHCBP1, SHD, SHF, SHFL, SHISA3, SHISA4, SHISA5, SHISA8, SHISA9, SHKBP1, SHLD1, SHLD2, SHLD3, SHMT1,
SHMT2, SHOC2, SHOX2, SHPK, SHPRH, SHQ1, SHROOM1, SHROOM3, SHROOM4, SHTN1, SIAE, SIAH1, SIDT2, SIGLEC1, SIGMAR1, SIK2, SIK3, SIKE1, SIL1, SIN3A, SIN3B, SINHCAF, SIPA1, SIPA1L1, SIPA1L3,
SIRAL1, SIRAL2, SIRPA, SIRT1, SIRT2, SIRT3, SIRT4, SIRT6, SIRT7, SIVA1, SIX2, SIX3, SIX4, SIX5, SIX6, SKA1, SKA2, SKA3, SKAP1, SKAP2, SKI, SKIC2, SKIC3, SKIC8, SKIDA1,
SKIL, SKOR1, SKOR2, SKP1, SKP2, SLAIN1, SLAIN2, SLBP, SLC10A7, SLC11A2, SLC12A1, SLC12A2, SLC12A4, SLC12A5, SLC12A6, SLC12A7, SLC12A8, SLC12A9, SLC13A3, SLC13A4, SLC15A4, SLC16A1, SLC16A10, SLC16A13, SLC16A2,
SLC16A3, SLC16A5, SLC16A6, SLC16A7, SLC17A4, SLC17A5, SLC17A6, SLC17A7, SLC17A9, SLC18A2, SLC18A3, SLC19A1, SLC19A2, SLC19A3, SLC1A2, SLC1A3, SLC1A4, SLC1A5, SLC1A6, SLC20A1, SLC20A2, SLC22A1, SLC22A14, SLC22A15, SLC22A17,
SLC22A23, SLC22A31, SLC22A4, SLC22A5, SLC23A2, SLC23A3, SLC24A1, SLC24A2, SLC25A1, SLC25A10, SLC25A11, SLC25A12, SLC25A13, SLC25A14, SLC25A15, SLC25A16, SLC25A17, SLC25A19, SLC25A21, SLC25A22, SLC25A23, SLC25A24, SLC25A25, SLC25A26, SLC25A27
